Organism: Homo sapiens
Source: Enrichr library Rummagene signatures
Set type: gene sets mined from supplementary tables of open-access papers
Resource: https://rummagene.com/

Labelled up (680):
BEND6 CREB3L2 VSTM2L GBP1 DDA1 ENOX1 GREM1 KLF9 NELFA DDX25 SERTAD4 S1PR2 ANGPTL4 BBC3 RASGEF1C DYNLRB1 CDHR2 GPR158 PTGER3 STEAP1B CHGB AMY1B RTL8A JUND NTNG1
BEND7 PRSS27 ZFP3 AMY2A GLI3 RAB27B NPTXR PCMTD2 CNTFR STMN2 HOXD9 GAN PPFIA3 DYRK3 SYP NABP2 DISP2 IRGQ F12 PRRT1 ANKRD13A GFOD2 CYP1B1 SAMD11 SLC1A3
PCDHA4 SCG2 PAX5 SLC17A5 NADK2 SREBF1 ENHO NTNG2 CLMP DCUN1D2 GRIK2 CCNJ SEMA3C NR2F1 PCDHA3 PRR14 MAPK8IP2 WNK3 MPLKIP TP53INP1 RELL2 FOXL1 FOLR3 PGD JUP
NKAIN1 FBXL18 MEX3B DNM1 ANKRD52 SOX5 NUTM2G MCHR1 OVGP1 HUS1B LGI2 BEX1 RPIA BRSK2 PEDS1-UBE2V1 CCNG1 IQSEC3 ZNF121 PCDHA13 GFRA1 SESN3 ENTPD7 SAMD10 KLHDC3 RAB3C
NUTM2B LURAP1L STARD6 B3GALT4 MMP24 VSTM2B TMEM217 PRPH2 FAM89B STC2 ZCCHC12 GBP2 ZNF250 CHML RNF32 CD109 CTXND1 PAPPA GLIS1 EPS8L2 PCLO SLC13A3 GRK4 AR BRICD5
B3GALT6 STUM NUTM2A PCDHA6 SPINT1 NF2 TNFRSF12A CILK1 ZNF580 CCT6B CPLX1 ZNF585A LANCL3 USP42 PPP1CB MEX3D EXTL3 FBRSL1 FOXC2 FBXL16 KCNK15 MAST1 SYT15B NAA80 VASH2
PI15 BEND5 AJUBA DNER CPOX AMH PIERCE2 NMNAT2 SAMD5 NR4A2 CDK19 BSDC1 FSCN1 COL12A1 ZNF735 HCLS1 TMEM35A HYAL3 SLC30A6 SETBP1 CHPF OLFML2A PEDS1 CDK5R2 GCHFR
PRR36 ZNF679 TRIM16L ADCY8 B4GALT4 GFPT2 UFSP1 TMEM65 PSD EFNB2 GDAP1L1 TRIM9 NUPR1 MADCAM1 PPIP5K1 BMP2 TRAF3IP3 RHOB RABL3 MISP3 SSC5D CBX6 EID2B NUDT10 IGFBP5
NR2F2 TMPPE TMEM80 XKR7 ZDHHC14 GXYLT2 TMEM158 NUTM2F TGFB2 NECTIN1 SPACA9 NUDT11 PTHLH PLPP6 CDH24 HSD17B10 MACROD1 PRSS36 BEX2 DBNDD1 DNAAF3 PIK3C2B SMIM10L2B RPS6KL1 TAS1R3
KREMEN2 GPR173 FGFBP3 DLX3 CDC42EP2 MAPRE3 SLC7A1 IQCN MGAT5B PIK3R2 CPNE4 STK32C PCDHB2 TMEM242 B3GALNT2 ZNF260 PPP1CC SDHAF1 CELF4 AMY1A DYNLL2 LRFN4 NUDT19 TMEM91 KLK4
MMP15 ZNF709 LBH ACTL6B ATG4D ZNF358 PITPNM2 DCST2 NR1D2 SCN2A PIAS3 CDH13 LSMEM1 DRC5 WWOX NTM PLAG1 TMEM145 ID3 ACSS1 KBTBD7 FZD8 ZCWPW2 GJD2 RTN2
RUNDC3A CAMK1G PPARGC1A NPTX1 UBXN2B FOXF2 ZNF296 PPIL3 IFRD2 PLCD3 FZD4 TBCCD1 DSEL ACR ZNF582 IGFN1 SPACDR CIB2 EVI5L ATOH7 OR1C1 COL5A3 PCSK1 GCSAM PSTK
TXNL4B RUNX2 DRD2 TOR4A SARM1 TSSK6 CEBPG BMF HOXA3 KLF4 KCNC3 CDH11 SMCO3 TRIM16 SECTM1 TRAM1L1 PCDHB7 NFIX MGAM2 GABRB3 OTUD7A EID2 ARID3A IL17RE PCDHB14
TBC1D17 CHRM3 TSHR LRATD2 KRTAP19-3 STXBP5L TLE4 POU4F1 USF2 FOXD1 CISH CASS4 TNK1 MARVELD2 MARCHF4 SLC22A5 SLC25A34 CADPS RAB39A NT5M ZNF506 MARCKSL1 ADAT3 VEZF1 FBXL22
SYT15 ANG HS3ST3B1 DIRAS1 ADAM22 UNC13A KCNMA1 ENTHD1 GNRH1 PDGFRL IRX6 MAMLD1 TRIM47 SOX12 IRS4 CBX5 MBLAC1 TBX4 SCARA5 OGDHL P2RX5 TMEM178B MESP2 PLCXD3 SERPINB2
ZNF583 VGF USP21 SYN1 KCNH8 DENND1A DUSP8 TRIM67 RNF144A CD101 EFNA4 ZFP37 INA GBP3 MED19 PDGFRA SGF29 PLB1 KLHL35 TIGD3 ALG9 ARL9 RAP2A ERBB3 NALF2
MGST1 TCP11L2 FAM78B CRYM TEKT5 CAMK2N2 CREB5 PKDREJ DNAH7 BICDL1 FOXO1 ZBTB12 VWCE ERMAP ZNF722 KIF26B PHETA1 SLC39A10 SCN3A FAM171A2 FADS2 CITED2 PROX2 KCNIP3 EEF1AKMT3
LRRC73 NKIRAS2 PTPRN2 DTX3 TPD52L1 RNF44 NKX3-2 SMIM10 TINCR TMED4 NOTCH4 CHRNB2 FOLR2 BTG1 FGF7 RTBDN SEMA3B CEL ENDOG PPT2 RTL8B ATP8A1 LYPD5 RPP21 SLC7A11
SCN3B MAPK8IP1 OTUD1 IRF6 ONECUT1 JUN TSPAN32 HEBP2 PSPN SSBP2 HCN2 ZNF423 ZNF606 DYRK1B B3GAT1 HIC1 KCNF1 NEO1 ABCA3 ANXA9 SCGN DPH2 ATL1 MMP2 AMY2B
CELSR3 RGS2 SNX15 GRIN2A FURIN GLIS2 GBA2 DGAT2 TNC HRK MANEAL PTPRN MMP16 TRAPPC2 ZKSCAN7 PPP1R3D SYT7 UQCC5 TSPAN9 ZNF852 S1PR1 TRIB2 NUTM2D NDST3 SLC6A17
SAMD12 SMIM10L2A PLAGL2 TMEM255A TMEM121B N4BP2L1 RERG TMEM238 BCL9 SLC49A3 PCDHA8 RBBP9 TSC22D3 NNMT ECE2 NFATC2 PLPPR2 SDCBP2 PLEKHF1 NEGR1 ZNF486 SSBP3 TBXA2R ASPHD1 FBLL1
EFNA1 TMEM198 PCDH10 HSPB3 HOXD12 FOXL2 H2AC25 PCDHB5 COL1A2 TMEM217B VHL STX1A SOX9 TMEM229B GJC2 SLC5A2 SLCO5A1 KAZALD1 BSN LRRTM1 CNOT12 SLC16A13 CFAP99 PZP SEPTIN4
TBX3 SOX4 FLRT1 SLC5A3 CCDC85B RNF39 ADAMTS17 PLPPR4 CPA4 KLF11 HS3ST2 CASKIN2 RASL11A RAB33B TMEM47 CNIH3 SCAMP5 LARP1 RNF227 PIP5K1C CYP1A1 FBXL8 TMEM151A PIANP ATF3
DOK7 ULK1 BASP1 RNF125 MEX3A HOXB8 OR7C1 EXOC3L1 CEACAM19 GAL3ST4 SUFU AMY1C WDR88 CACFD1 AQP11 FGF11 WNT6 SHISA7 TCEA2 RALGPS1 DCAKD FNDC11 GRIP1 B3GNT4 ABCG1
TOB2 RAB30 PUS3 SEMA5B RDH10 TBC1D13 PRR16 VSIG10L ZBED3 ASAH2 SNAP25 SPSB3 CACNA2D2 SLC39A3 CKMT1B ONECUT2 ECSIT RYBP MIGA2 DAP POU3F1 FBXL15 CHGA PHF21B SYT5
IRS2 NR1D1 MAP1A MN1 SLC6A9 FAM178B HSBP1L1 GLTPD2 OR7C2 SCG3 RNF212B SPI1 TLCD1 CSRP2 UNC79 ANKRD13B BEAN1 CADM3 PHF24 FGD1 SLC2A9 TCERG1L SIX6 ZNF585B TRDN
ZCCHC18 FKBP14 DYDC2 CMTM3 DPM3 STMN3 STC1 DISP3 RTL8C AP3B2 TOX WFIKKN1 SYPL2 CKMT1A DNAH6 STEAP1 TPBGL NEFM ABCA1 DGKI HOXB9 SYT3 ANXA2R DUSP16 ABHD16B
GPRC5A B3GNT9 NUTM2E SMPD3 EIF2AK3

Set: PMC4595011-pgen.1005555.s003.xlsx-BPTF UP-regulated-Ensembl Gene Id
Study: PMC4595011
